# ZNF132 (zinc finger protein 132)

Organism: Homo sapiens
Source: ChEA3 tissue library, cervix
Content: genes co-expressed with the factor in samples of this tissue

Co-expressed genes (300):
HNRNPA3, BIVM, JRKL, SERTAD4, VN1R83P, NANP, SMAD5, ZNF443, CRKL, KATNAL1, KLHL9, FEM1B, TMX2P1, ZNF833P, MBOAT2, BIVM-ERCC5, SPIN1, HYCC1, ZNF730, FAR1, SOCS4, MYOM2, SGMS2, ALKBH8, MARCHF5,
CDC50A, C18orf54, TMED8, ARL6, RAG1, RP11-761N21.2, MSANTD4, C4orf46, ASAP2, GPR180, CTD-2623N2.3, NCBP2, PRIMPOL, ENDOD1, RYK, SLC26A2, GJC1, VN1R108P, FIGN, ARSJ, C2orf69, PREP, ELOVL4, MAGEE1, FAM3C,
CAPRIN2, SEC24B, HNRNPA1P33, STX2, NCKAP1, TRPC1, POLR2B, PRKAB2, TIGD4, LAMA3, ZNF878, EXOC5, ZNF879, RASA1, LRRC58, UBA5, GNPNAT1, ARHGAP29, RAP2A, TBX18, EQTN, SMARCAD1, SUGCT, BCL2L2, FGF5,
GABPA, CAMK2N1, BBS10, KAT14, KASH5, LRRC1, MATN3, MCC, TRAM1, TRAPPC6B, MIB1, ATP2C1, PCDHAC1, SH3YL1, IMPACT, PTHLH, LIG4, CYGB, ZNF354C, ZNF658B, DCAF17, SLC35F2, VEGFC, NAA50, ZNF189,
POLR3G, NAPEPLD, RBM46, ZNF721, FBXL21P, CGGBP1, CAMSAP2, ZFP91, SMARCA5, NFE2L3P1, PI4K2B, FHOD3, RWDD4, CCIN, B4GALT6, MAP4K4, TFPI2, AFDN, KIF5B, PPP1R3D, USP14, CFAP97, CARNMT1, FKTN, WASF3,
RCBTB1, ANKRD50, EPB41L4B, PTPN20, ELP1, FBXO11, STEAP1, DCBLD2, TRNP1, PFN2, EVA1A, KLHL23, ZBTB6, PPP2R1B, RNF217, UHMK1, ZNF146, CDC16, XPO4, PCDHB6, UBE2K, CCDC8, PTPRZ1, FAM3C2P, UHRF2,
MCFD2, BEX1, KCNQ5, RFXAP, BNIP3P17, POLR3F, TOPORS, HSD17B3, ELK3, HMGA2, IGF2BP2, ZNF658, ASB1, AKAP11, ABHD10, PLPP6, GUF1, GSK3B, WIF1, FZD6, PPAT, SOCS5, PLAA, CUL2, CDC7,
ZBTB33, PAPOLA, RP11-140L24.4, CIP2A, PIK3CA, TMX3, HMGN1, AC087762.1, RPL7AP28, MANEA, ARPP19, AKIRIN1, NDFIP1, GNG12, EFNB2, SUPT20H, RMI1, ANAPC4, PHTF2, CTAGE8, PLPPR5, PRNP, C5orf24, ZFYVE9, OR2W3,
PLK4, STEAP1B, ANKIB1, TMED5, ESM1, RGS20, USPL1, CTSV, REEP3, GRIP1, PCDHA11, SH2D5, NETO1, HDHD2, OCIAD1, AC008522.1, ZNF732, FOXD1, RBM11, BNC1, PAFAH1B1, KLHL5, KPNA3, SSX2IP, SLC25A46,
DESI2, ZNF436, ZBED2, NTM, RSPO4, PHYHIPL, OPA1, DYRK2, SRSF1, CNTNAP3P2, ALDH1A3, ZNF700, DEPDC1, GPR19, APCDD1L, BMS1P16, MYO1B, EDNRA, COL22A1, CLDN12, RP11-478C6.6, RP11-402P6.12, ZNF518B, HS2ST1, TMED7,
ZNF92, AGL, RTTN, UGT8, QRFPR, KLHL27, SCYL2, PCDHGC5, CAND1, UBA6, NEDD1, GABRA5, SUCO, CYP2J2, KIF3A, PPM1A, LAMC2, TRAM1L1, TGFA, PAQR9, LGALSL, SLC71A2, MOB3B, EHD3, REST,
SLC4A3, ADGRF4, C10orf88, FLRT3, BMS1P13, SPCS3, WNT9A, GNB4, ZNF726, RP11-686D22.3, FST, VSTM2L, ZNF260, BEX2, NKX2-4, HMGB1P31, ARB2BP, UTP14C, ELAVL2, ABITRAM, PTBP3, PPP1R14C, GOLGA6L10, CRYGS, ZMYND11
